# sirolimus

Organism: Homo sapiens
Source: Harmonizome dataset GeneRIF Biological Term Annotations
Set type: biological term
Association: gene-biological term associations from literature-supported statements describing functions of genes
Measurement: association by literature curation

Genes (9):
- ABCB1 (ATP binding cassette subfamily B member 1)
- CCN2 (cellular communication network factor 2)
- VEGFD (vascular endothelial growth factor D)
- APOE (apolipoprotein E)
- IL10 (interleukin 10)
- ORAI1 (ORAI calcium release-activated calcium modulator 1)
- TGFB1 (transforming growth factor beta 1)
- CYP3A4 (cytochrome P450 family 3 subfamily A member 4)
- MTOR (mechanistic target of rapamycin kinase)
